Organism: Candida parapsilosis CDC317
Source: Gene Ontology annotations
Aspect: molecular function
Evidence codes: IEA electronic annotation

Genes annotated directly (1):
- POL5 (DNA-directed DNA polymerase): enables, IEA

GO term: RNA polymerase I transcription regulatory region sequence-specific DNA binding
Binding to a specific sequence of DNA that is part of a regulatory region that controls the transcription of a gene or cistron by RNA polymerase I.
Identifier: GO:0001163
Parent terms: is a transcription cis-regulatory region binding
